ror
Homo sapiens, Harmonizome dataset GeneRIF Biological Term Annotations

Set type: biological term
Association: gene-biological term associations from literature-supported statements describing functions of genes
Measurement: association by literature curation

Genes (9):
- FOXP3 (forkhead box P3)
- IL27 (interleukin 27)
- ITGAV (integrin subunit alpha V)
- ITGB3 (integrin subunit beta 3)
- ITGB4 (integrin subunit beta 4)
- RORA (RAR related orphan receptor A)
- RORB (RAR related orphan receptor B)
- RORC (RAR related orphan receptor C)
- TP53 (tumor protein p53)
